# ABarpaapap

Organism: Caenorhabditis elegans
Source: Alliance of Genome Resources curated wild-type expression

Embryonic cell of lineage ABarpaapap fuses into embryonic large hypodermal syncytium hyp7.

Genes expressed here (2):
- elt-6 (Transcription factor elt-6): (Nematoda Life Stage, in situ reporter) PMID:11532911
- egl-18 (Putative transcription factor egl-18): (Nematoda Life Stage, in situ reporter) PMID:11532911

Identifier: WBbt:0006375
Parent terms: is a embryonic cell; is a hyp7 precursor cell
